Gene list: Hepatic Necrosis MP:0001654
Species: Mus musculus
Database: Enrichr library MGI Mammalian Phenotype Level 4 2024
Set type: genes associated with a phenotype
Resource: http://www.informatics.jax.org/

Genes (48):
Abcb4 Ada Amacr Anks6 Asah1 Bcs1l Bub1 Ccr2 Chd2 Cxcl12 Fkbp1a Flna G6pc1 Gnmt Gstz1 Ifng Igfbp1 Il27ra Il6 Itgb3 Jarid2 Jun Krt8 Lif Meg3
Mst1r Mtf1 Neurl3 Pafah2 Pdcd1 Pik3r1 Pkhd1 Plg Pros1 Ptpn11 Pzp2 Rela Scg5 Selp Serpinc1 Sidt2 Slc19a3 Slc26a1 Socs1 Tgfb1 Timp3 Trex1 Vsir
